# axolemma

Organism: Homo sapiens
Source: Harmonizome dataset GO Cellular Component Annotations 2015
Set type: cellular component

The portion of the plasma membrane surrounding an axon; it is a specialized trilaminar random mosaic of protein molecules floating within a fluid matrix of highly mobile phospholipid molecules, 7-8 nm in thickness. (Gene Ontology, GO_0030673)

Genes (13):
KCNC3 ROBO1 EPB41L3 SPTBN1 KCNJ11 SLC1A2 ADORA1 MYO1D KCNC1 CNTNAP2 ANK1 ROBO2 MAPK8IP3

Link: http://amigo.geneontology.org/amigo/term/GO:0030673
